Structure: paraventricular hypothalamic nucleus
Species: Mus musculus
Database: Alliance of Genome Resources curated wild-type expression
Identifier: EMAPA:35665
Parent terms: is a hypothalamic nucleus; part of hypothalamus periventricular zone
Aspect: anatomical structure

Genes expressed here (80):
- Ndn (necdin, MAGE family member): (TS28, immunohistochemistry) PMID:24039599
- Nos1 (nitric oxide synthase 1, neuronal): (TS27, immunohistochemistry) PMID:22262671
- Pdyn (prodynorphin): (TS28, RNA in situ) PMID:32218485
- Prkaca (protein kinase, cAMP dependent, catalytic, alpha): (TS28, RNA in situ) PMID:2619996
- Cntn6 (contactin 6): (TS27, RNA in situ) PMID:10717476; (TS28, RNA in situ) PMID:10717476
- Ahi1 (Abelson helper integration site 1): (TS28, immunohistochemistry) PMID:18785627
- Rorb (RAR-related orphan receptor beta): (TS28, RNA in situ) PMID:14966198
- Atrnl1 (attractin like 1): (TS28, RNA in situ) PMID:14531729
- Cadps2 (Ca2+-dependent activator protein for secretion 2): (TS28, immunohistochemistry) PMID:33846232
- Htr1a (5-hydroxytryptamine (serotonin) receptor 1A): (TS24, RNA in situ) PMID:16824687
- Htr1f (5-hydroxytryptamine (serotonin) receptor 1F): (TS24, RNA in situ) PMID:16824687
- Th (tyrosine hydroxylase): (TS28, RNA in situ) PMID:27080622
- Crh (corticotropin releasing hormone): (TS23, RNA in situ) PMID:40497964; (TS28, knock-in reporter) PMID:37599997; 6 more
- Slc17a5 (solute carrier family 17 (anion/sugar transporter), member 5): (TS28, immunohistochemistry) PMID:16023578
- Mir7b (microRNA 7b): (TS27, RNA in situ) PMID:30578296
- Pou3f2 (POU domain, class 3, transcription factor 2): (TS28, immunohistochemistry) PMID:9118797; (TS28, immunohistochemistry) PMID:8543156; 1 more
- Tnk2 (tyrosine kinase, non-receptor, 2): (TS27, RNA in situ) PMID:16750431; (TS28, RNA in situ) PMID:16750431
- Map2k4 (mitogen-activated protein kinase kinase 4): (TS28, immunohistochemistry) PMID:10095085; (TS28, RNA in situ) PMID:10095085
- Mgll (monoglyceride lipase): (TS28, RNA in situ) PMID:40497964
- Cbln4 (cerebellin 4 precursor protein): (TS28, RNA in situ) PMID:16930405
- C1ql1 (complement component 1, q subcomponent-like 1): (TS28, RNA in situ) PMID:20525073
- Hip1r (huntingtin interacting protein 1 related): (TS28, RNA in situ) PMID:24712472
- Gad1 (glutamate decarboxylase 1): (TS28, RNA in situ) PMID:29786085; (TS24, immunohistochemistry) PMID:21354131
- Ghrh (growth hormone releasing hormone): (TS28, RNA in situ) PMID:8543156
- Prkar1b (protein kinase, cAMP dependent regulatory, type I beta): (TS28, RNA in situ) PMID:2619996
- Oxt (oxytocin): (TS28, immunohistochemistry) PMID:33990685; (TS28, immunohistochemistry) PMID:40497964; 13 more
- Tub (TUB bipartite transcription factor): (TS28, RNA in situ) PMID:9700199
- Sv2a (synaptic vesicle glycoprotein 2a): (TS27, immunohistochemistry) PMID:23937191; (TS28, immunohistochemistry) PMID:23937191
- Six6 (sine oculis-related homeobox 6): (TS28, RNA in situ) PMID:15973738; (TS27, RNA in situ) PMID:15973738
- Cbln2 (cerebellin 2 precursor protein): (TS28, RNA in situ) PMID:16930405
- Prkacb (protein kinase, cAMP dependent, catalytic, beta): (TS28, RNA in situ) PMID:2619996
- Htr1b (5-hydroxytryptamine (serotonin) receptor 1B): (TS24, RNA in situ) PMID:16824687; (TS27, RNA in situ) PMID:16824687
- Mir335 (microRNA 335): (TS26, RNA in situ) PMID:30578296; (TS24, RNA in situ) PMID:30578296
- Rcan2 (regulator of calcineurin 2): (TS28, immunohistochemistry) PMID:21862448
- Mir7-2 (microRNA 7-2): (TS27, RNA in situ) PMID:30578296; (TS24, RNA in situ) PMID:30578296
- Slc17a6 (solute carrier family 17 (sodium-dependent inorganic phosphate cotransporter), member 6): (TS28, RNA in situ) PMID:40497964; (TS28, RNA in situ) PMID:29786085
- Trh (thyrotropin releasing hormone): (TS28, RNA in situ) PMID:40497964; (TS28, RNA in situ) PMID:8543156; 3 more
- Cartpt (CART prepropeptide): (TS28, immunohistochemistry) PMID:27080622; (TS28, RNA in situ) PMID:27080622
- Lsamp (limbic system-associated membrane protein): (TS28, knock-in reporter) PMID:24633737
- Avp (arginine vasopressin): (TS28, RNA in situ) PMID:8543156; (TS24, immunohistochemistry) PMID:33990685; 7 more
- Barhl2 (BarH like homeobox 2): (TS27, RNA in situ) PMID:14998930
- Mir7-1 (microRNA 7-1): (TS24, RNA in situ) PMID:30578296; (TS27, RNA in situ) PMID:30578296
- Oxtr (oxytocin receptor): (TS28, knock-in reporter) PMID:26338335
- Npy2r (neuropeptide Y receptor Y2): (TS28, RNA in situ) PMID:9722158
- Tspyl2 (TSPY-like 2): (TS28, immunohistochemistry) PMID:16374801
- Efna5 (ephrin A5): (TS28, RNA in situ) PMID:10781950
- Gpr151 (G protein-coupled receptor 151): (TS28, RNA in situ) PMID:15111018
- Daglb (diacylglycerol lipase, beta): (TS23, RNA in situ) PMID:40497964; (TS28, RNA in situ) PMID:40497964
- Htr1d (5-hydroxytryptamine (serotonin) receptor 1D): (TS24, RNA in situ) PMID:16824687; (TS27, RNA in situ) PMID:16824687
- Epha5 (Eph receptor A5): (TS28, knock-in reporter) PMID:19326470
- Sst (somatostatin): (TS28, RNA in situ) PMID:8543156
- Slc17a7 (solute carrier family 17 (sodium-dependent inorganic phosphate cotransporter), member 7): (TS28, RNA in situ) PMID:29786085
- Mc4r (melanocortin 4 receptor): (TS28, RNA in situ) PMID:32218485
- Scg5 (secretogranin V): (TS28, RNA in situ) PMID:7824189
- Dmrtb1 (DMRT-like family B with proline-rich C-terminal, 1): (TS26, RNA in situ) PMID:41630050; (TS28, RNA in situ) PMID:41630050
- Fos (Fos proto-oncogene, AP-1 transcription factor subunit): (TS27, immunohistochemistry) PMID:33504846; (TS26, immunohistochemistry) PMID:33504846
- Gprin1 (G protein-regulated inducer of neurite outgrowth 1): (TS27, RNA in situ) PMID:18729205
- Cnr1 (cannabinoid receptor 1): (TS23, RNA in situ) PMID:40497964; (TS23, immunohistochemistry) PMID:40497964; 2 more
- Gad2 (glutamic acid decarboxylase 2): (TS28, RNA in situ) PMID:29786085
- Gpr155 (G protein-coupled receptor 155): (TS28, RNA in situ) PMID:20537985
- Gabre (gamma-aminobutyric acid (GABA) A receptor, subunit epsilon): (TS24, immunohistochemistry) PMID:10022198; (TS27, immunohistochemistry) PMID:10022198; 1 more
- Tbx3 (T-box 3): (TS28, RT-PCR) PMID:32694784
- Slc32a1 (solute carrier family 32 (GABA vesicular transporter), member 1): (TS28, RNA in situ) PMID:40497964
- Bsg (basigin): (TS28, RNA in situ) PMID:9572580
- Cdh22 (cadherin 22): (TS27, RNA in situ) PMID:20723620
- Camk2a (calcium/calmodulin-dependent protein kinase II alpha): (TS28, RNA in situ) PMID:29786085
- Pou3f4 (POU domain, class 3, transcription factor 4): (TS28, immunohistochemistry) PMID:9118797; (TS28, immunohistochemistry) PMID:8543156
- Wfs1 (wolframin ER transmembrane glycoprotein): (TS28, RNA in situ) PMID:24694561; (TS27, RNA in situ) PMID:24694561
- Cthrc1 (collagen triple helix repeat containing 1): (TS28, immunohistochemistry) PMID:23056600
- Reln (reelin): (TS27, RNA in situ) PMID:9182958
- Gfap (glial fibrillary acidic protein): (TS28, RNA in situ) PMID:40497964
- Lingo1 (leucine rich repeat and Ig domain containing 1): (TS28, immunohistochemistry) PMID:18186492; (TS27, immunohistochemistry) PMID:18186492; 1 more
- Runx1t1 (RUNX1 translocation partner 1): (TS27, RNA in situ) PMID:19618476
- Gzmk (granzyme K): (TS28, RNA in situ) PMID:10407175
- Prkar1a (protein kinase, cAMP dependent regulatory, type I, alpha): (TS28, RNA in situ) PMID:2619996
- Cbln1 (cerebellin 1 precursor protein): (TS28, RNA in situ) PMID:16930405
- Irs4 (insulin receptor substrate 4): (TS28, RNA in situ) PMID:32218485
- Npy1r (neuropeptide Y receptor Y1): (TS28, RNA in situ) PMID:9722158
- Dagla (diacylglycerol lipase, alpha): (TS28, immunohistochemistry) PMID:40497964; (TS28, RNA in situ) PMID:40497964; 1 more
- Peg3 (paternally expressed 3): (TS28, knock-in reporter) PMID:10195900
